Organism: Homo sapiens
Source: GTRD 20.06
Method: at least one ChIP-seq meta-cluster of the factor in the promoter, -1000 to +100 bp from the transcription start site

Bound genes (411):
BCRP3, SHLD3, LINC03122, AMOTL2, VTRNA1-2, RPL24P9, PAXBP1, MTND5P11, TTC14-DT, EPHB3, HIVEP1, DCPH1, INSR, TATDN3, TUBA1B, LINC00910, RMND1, PLEKHG5, ENSG00000237705, IRAK4, EGR2, CLK4, ZNF391, ENSG00000274430, AC015908.3,
PTRHD1, MINDY3, LINC00515, STOX2, KCNJ6, TBC1D31, ACACA, Y_RNA, ZNF573, PTENP1, AKAP1, PDXK, PGAP2, WEE2-AS1, ZNF775, USP30, CIZ1, FGD3, CACNA1A, GNAL, ENSG00000231424, SETD4, RPL34, SLC22A15, VOPP1,
ENSG00000227036, ERCC6, CBFB, PRRC1, GPATCH4, ZNF554, ZNF879, EIF5A2, RNU2-4P, PHF12, EXOSC3, SDE2, NICOL1, LRRC41, ENSG00000236318, KPNB1-DT, CDK5RAP1, ZNF529, AC091271.1, INTS12, LARP4, SPSB4, CRK, UBE4B, CTNNB1,
PAK1, ZNF892, AL050331.2, RMP24P1, UIMC1, ENSG00000233396, FOXE3, MAP3K4, CEP104, TRADD, PUS7L, TTC14, CNKSR2, ZNF721, ENSG00000238279, MIR4512, AURKAIP1, ZNF568, BRIP1, MFN1, ENSG00000273137, XXYLT1, ENSG00000254120, ANO8, ZNF793-AS1,
ENSG00000276784, RALBP1, MRPS31, PLAC8, EPCIP-AS1, AP1S3, RNU6-437P, LCMT1, SMC3, TCEANC2, SYNJ1, CELF5, ELOVL2, CSTF3-DT, ENSG00000196605, ENDOG, GIT1, ENSG00000279453, MTF2, PGRMC2, ENSG00000259088, ZNF280D, POLI, IPO13, NME1,
MIR1302-3, RBM45, B4GALT4, AL627171.1, PTPA, MED23, VTRNA1-3, ENSG00000273184, RPL15, CRKL, SF3A3, RASSF6, ENSG00000255222, LINC01535, MAPK10, BRAP, NME1-NME2, AFG2A, WHR1, CLTC, ESCO1, AC018442.2, ENSG00000267063, ENSG00000262879, ENSG00000248227,
RBM17, NUP93, WNT5B, SUMO1, SSBP1, RUSC2, EGLN3, LYPD6, ZNF76, PARD3B, EWSAT1, COQ8B, TXNIP, MIR1587, MIR4435-2HG, PFKL, TTI2, ENSG00000257379, SDR39U1, ENSG00000276685, ENSG00000258897, CPNE8, DSTYK, AHCTF1, ENSG00000256943,
CSTF3, ZNF227, CXCL12, TCF12, ENSG00000272772, NSL1, STIP1, ZNF318, RNU6-1316P, ZNF793, ENSG00000271040, ENSG00000227563, ENSG00000259066, ELOVL2-AS1, ENSG00000225496, MATCAP1, PRKCH, ENSG00000151067, MAML2, ZNF708, STX8, POU2F1, ZBED6, MTMR9, PPP2CA,
AKR1A1, ENSG00000249219, DPH6-DT, CREB5, ENSG00000282501, NDUFAF1, TRIP4, HILPDA-AS1, DNAAF5, TRAPPC2, ANKRD12, NDUFS2, LYPD3, ENSG00000232118, ZC3H10, LOC392145, PODXL, SSB, PTENP1-AS, RABGAP1L, PUS10, ENSG00000282836, IGFLR1, SEPTIN7P13, ZNF829,
ZNF221, HILPDA, TDP2, GNG4, TBC1D19, GALNT9, ENSG00000250666, CARD19, PEX13, GSTCD, TUBAL3, RNU6-114P, DDIT4, NOVA1, LYSET, SLC25A10, ENSG00000230243, ZNF233, ARID1B, TARS2, LINC00574, ABCA11P, BRS3, KPNB1, CHML,
DIDO1, ENSG00000263963, RAPGEF4, C17orf75, ZNF84, C6orf62, WDR11, RNU6-1051P, SULT6B1, KHSRP, ENSG00000215296, ENSG00000225760, CFDP1, RXRG, CMKLR2, RBBP9, WDR59, ENSG00000277311, ABI1, AC009120.5, PPIP5K2, DPY19L4, GTPBP3, ACAD10, FBXO32,
SLC6A6, DCTN4, EPS8L1, FAM181A-AS1, REPIN1, BUB1, HMGN4, NOC2L, DPH6, PHC1, SCAND1, ADPRS, CDC25A, LINC02387, ZNF37A, GBA1, NUP210, ENSG00000270177, ENSG00000230021, POP4, FAM13A, NUDT6, SRSF7, HCG27, SNAPC1,
TMEM242, ENSG00000265758, ATP5F1E, PRSS22, SPACA6, LOC101929609, AC135050.5, PRR13, SMARCD2, SEC22B, GADD45B, ENSG00000263934, MCF2L, CXCL2, SCAND3, VPS13B-DT, JPX, GEMIN6, ZNF506, HBP1, PLEKHM3, ZNF337-AS1, ITGA3, MIR4432, SREBF1,
DXO, CPAMD8, KIAA1586, RFFL, RN7SL159P, RNF217, ENSG00000267433, LRCOL1, LINC03146, ENSG00000253852, ACOT13, CHID1, MTCO3P12, TRDMT1, PCLAF, KANSL3, SRFBP1, ZNF121, ZNF451, AL031716.1, ARIH2OS, NKIRAS1, SCIRT, ENSG00000261348, KLHL12,
WDR11-DT, ZNF350, RPS4XP20, VPS13B, PISD, STK32C, ENSG00000265428, ENSG00000231770, ENSG00000279608, RHOT1, ASCC3, TPRKB, MRPS31P5, USP7, DNM1, ENSG00000272645, CCDC150, TACO1, ZNF566, IFTAP, FEM1C, C1orf159, DMAP1, RNVU1-15, KAT8,
ATG5, TRIM23, ENSG00000278896, GPX8, SPPL3, USP43, RPL37, RNU6-782P, BCRP2, CAMK1, TSC22D4, OPN3, NCOA1, ENPP3, ATG4C, ARHGEF10L, UBTF, ZC3H11A, TRAPPC13, GIN1, SMG8, SPEF2, CDC5L, DDX11L10, PARN,
NOVA1-DT, ESYT1, USP32, ADAP2, ENSG00000267737, SLC13A3, KLHDC9, SNAPC5, NDUFV2-AS1, AC010735.1, LL22NC01-81G9.3

Factor: ZNF331 (zinc finger protein 331)
